# Cleft of chin

Organism: Homo sapiens
Source: Human Phenotype Ontology gene annotations

Incomplete fusion of the chin, resulting from a developmental defect and manifesting as a midline cleft or fissure of the chin.

Genes with this phenotype in their diseases (3):
- FGFR2 (fibroblast growth factor receptor 2): Saethre-Chotzen syndrome (OMIM:101400)
- TFAP2A (transcription factor AP-2 alpha): branchiooculofacial syndrome (OMIM:113620, 1/6)
- TWIST1 (twist family bHLH transcription factor 1): Saethre-Chotzen syndrome (OMIM:101400)

Identifier: HP:0011323
Synonyms: Midline defect of chin
Parent terms: is a Abnormality of the chin
